gga-miR-221-3p
Gallus gallus, miRDB v6.0

Method: targets predicted by MirTarget, scored from 50 to 100; a score above 80 is most likely real

Predicted targets, score 80 to 90 (72):
ADD1 AGAP1 ALDH1A3 ANGPTL2 ANKFY1 ANKS1A ARHGEF7 ASMT ATF7IP ATP1B1 ATXN1 BEND4 BICDL1 BRWD3 BTBD3 CCNA2 CSF1R DAB1 DMRT3 EDN2 EIF3J ERBB4 FBXL4 FOS GNPTAB
HMBOX1 HPGD IPO7 IRF2 ITGB3 LCT LEUTX LHX8 LIN7C LOC429785 MAGI1 MARF1 MARK1 MICU3 MIER3 NAXD NDST3 NFASC NUFIP2 OSBPL2 PCSK5 PIK3R1 PLCL2 PRR16 PTPRM
PXMP4 RAP1GAP2 SLC31A1 SLC7A7 SMURF2 SOCS1 SPPL3 TAB2 TCF7 TEAD3 TLE3 TNRC6C TP53BP2 TRIB2 UPK3A VAPB VEZT WASF3 XKR4 XKR6 XRN1 ZNF622

Predicted targets, score 90 to 100 (45):
- PTPRA (protein tyrosine phosphatase, receptor type A)
- RALGAPA1 (Ral GTPase activating protein catalytic alpha subunit 1)
- CDKN1B (cyclin dependent kinase inhibitor 1B)
- EIF5A2 (eukaryotic translation initiation factor 5A2)
- FRY (FRY microtubule binding protein)
- RIMS3 (regulating synaptic membrane exocytosis 3)
- CLVS2 (clavesin 2)
- ADAMTS9 (ADAM metallopeptidase with thrombospondin type 1 motif 9)
- SNAPC5 (small nuclear RNA activating complex polypeptide 5)
- MYLIP (myosin regulatory light chain interacting protein)
- TCF12 (transcription factor 12)
- ATOSA (atos homolog A)
- CHD7 (chromodomain helicase DNA binding protein 7)
- C3H1ORF115 (chromosome 3 open reading frame, human C1orf115)
- IRX5 (iroquois homeobox 5)
- PPP3R1 (protein phosphatase 3 regulatory subunit B, alpha)
- USP54 (ubiquitin specific peptidase 54)
- GABRA1 (gamma-aminobutyric acid type A receptor alpha1 subunit)
- SLC38A2 (solute carrier family 38 member 2)
- PITPNM2 (phosphatidylinositol transfer protein membrane associated 2)
- ANKHD1 (ankyrin repeat and KH domain containing 1)
- RFX7 (regulatory factor X7)
- PROM1 (prominin 1)
- ACER2 (alkaline ceramidase 2)
- EML5 (EMAP like 5)
- RPIA (ribose 5-phosphate isomerase A)
- TTBK2 (tau tubulin kinase 2)
- RSBN1L (round spermatid basic protein 1 like)
- STXBP6 (syntaxin binding protein 6)
- BTG2 (BTG anti-proliferation factor 2)
- MEGF9 (multiple EGF like domains 9)
- ABHD17B (abhydrolase domain containing 17B)
- HECTD2 (HECT domain E3 ubiquitin protein ligase 2)
- PCMTD1 (protein-L-isoaspartate (D-aspartate) O-methyltransferase domain containing 1)
- TMCC1 (transmembrane and coiled-coil domain family 1)
- CPT2 (carnitine palmitoyltransferase 2)
- KLF7 (Kruppel like factor 7)
- PPP6R2 (protein phosphatase 6, regulatory subunit 2)
- YPEL1 (yippee like 1)
- ATAD2B (ATPase family, AAA domain containing 2B)
- ARF4 (ADP ribosylation factor 4)
- PRDM1 (PR/SET domain 1)
- ETV3 (ETS variant 3)
- SESN3 (sestrin 3)
- CHRNA7 (cholinergic receptor nicotinic alpha 7 subunit)

Transcript models since retired from RefSeq, score 80 or more (68):
- XM_003640755
- XM_003641125
- XM_004935234
- XM_004935601
- XM_004944519
- XM_004944723
- XM_015275962
- XM_015275963
- XM_015275967
- XM_015276239
- XM_015276360
- XM_015278708
- XM_015278735
- XM_015278767
- XM_015279402
- XM_015282595
- XM_015282845
- XM_015282946
- XM_015283526
- XM_015283527
- XM_015283899
- XM_015283900
- XM_015284275
- XM_015284948
- XM_015284958
- XM_015284968
- XM_015285120
- XM_015285126
- XM_015285766
- XM_015285768
- XM_015285771
- XM_015286929
- XM_015286930
- XM_015286931
- XM_015286932
- XM_015287376
- XM_015288334
- XM_015288335
- XM_015289693
- XM_015289831
- XM_015290912
- XM_015290913
- XM_015290914
- XM_015291402
- XM_015291850
- XM_015291898
- XM_015291899
- XM_015291900
- XM_015291901
- XM_015291902
- XM_015291944
- XM_015293158
- XM_015293466
- XM_015293467
- XM_015293468
- XM_015293637
- XM_015294526
- XM_015294527
- XM_015294530
- XM_015295121
- XM_015297713
- XM_015297840
- XM_015299020
- XM_015299021
- XM_015299022
- XM_015299023
- XM_015299304
- XM_420414
